GO term: positive regulation of translational fidelity
Species: Mus musculus
Database: Gene Ontology annotations
Description: Any process that increases the ability of the translational apparatus to interpret the genetic code.
Identifier: GO:0045903
Synonyms: up regulation of translational fidelity; up-regulation of translational fidelity; upregulation of translational fidelity
Parent terms: is a regulation of translational fidelity; is a positive regulation of translation
Aspect: biological process
Evidence codes: IGI genetic interaction

Genes annotated directly (1):
- Cdk5rap1 (CDK5 regulatory subunit associated protein 1): acts upstream of or within, IGI with UniProtKB:P0AEI1 PMID:25738458
